Dextrocardia
Homo sapiens, Enrichr library DisGeNET

Set type: genes associated with a disease
Resource: https://www.disgenet.org

Genes (9):
ACVR2B, CFAP53, CRELD1, NODAL, PIEZO2, PKD1, PKD2, TGDS, ZIC3
